positive regulation of sensory perception of pain
Drosophila melanogaster, Gene Ontology annotations

Any process that activates or increases the frequency, rate or extent of sensory perception of pain.

Identifier: GO:1904058
Synonyms: positive regulation of nociception; up regulation of nociception; up regulation of sensory perception of pain; up-regulation of nociception; up-regulation of sensory perception of pain; upregulation of nociception
Parent terms: is a positive regulation of nervous system process; is a regulation of sensory perception of pain
Regulates: positively regulates sensory perception of pain
Aspect: biological process
Evidence codes: IEA electronic annotation; IMP mutant phenotype

Genes annotated directly (4):
- CG3337 (uncharacterized protein): involved in, IEA
- egr (eiger): involved in, IMP PMID:19375319
- Tk (Tachykinin): involved in, IMP PMID:26575288
- TkR99D (Tachykinin-like receptor at 99D): involved in, IMP PMID:26575288
